Organism: Gallus gallus
Source: Gene Ontology annotations
Aspect: cellular component
Evidence codes: IBA biological aspect of ancestor; IEA electronic annotation; ISS sequence or structural similarity

Genes annotated directly (3):
- AKAP9 (A-kinase anchoring protein 9): is active in, IBA | located in, IEA
- GOLGA7 (golgin A7): is active in, IBA | located in, ISS; IEA
- MARCHF4 (membrane associated ring-CH-type finger 4): is active in, IBA | located in, IEA

Genes annotated directly: located in, IEA (16):
- COG2
- DNMBP (dynamin binding protein)
- GALNT2 (polypeptide N-acetylgalactosaminyltransferase 2)
- LYPLA2 (lysophospholipase 2)
- MBTPS1 (membrane bound transcription factor peptidase, site 1)
- MGAT2 (alpha-1,6-mannosyl-glycoprotein 2-beta-N-acetylglucosaminyltransferase)
- NSFL1C (NSFL1 cofactor)
- PLK3 (polo like kinase 3)
- RAB34 (RAB34, member RAS oncogene family)
- SULF1 (sulfatase 1)
- SULF2 (sulfatase 2)
- TMBIM4 (transmembrane BAX inhibitor motif containing protein 4)
- TRAPPC4 (trafficking protein particle complex 4)
- VCPIP1 (valosin containing protein interacting protein 1)
- VRK1 (VRK serine/threonine kinase 1)
- ZFYVE1 (zinc finger FYVE-type containing 1)

Genes annotated directly: is active in, IBA (4):
USO1, MGAT4A, MGAT4B, NSF

Further genes annotated to more specific terms (63):
ATP2C1, B3GALT6, B4GALNT3, B4GALNT4, B4GALT1, B4GALT2, B4GALT3, B4GALT4, B4GALT5, B4GALT6, B4GALT7, B4GALTL, CHPF, CHPF2, CHSY1, CHSY3, CSGALNACT1, CSGALNACT2, FUT4, FUT6, FUT7, FUT8, FUT9, GBF1, GCNT1,
GOLGA2, GOLGA5, GOLPH3, GOLPH3L, GOSR1, GPHRB, HACE1, HID1, HMP19, LOC107049174, MAN2A1, MOB4, NECAB3, NSG1, PSENEN, RAB21, RAB30, SAR1A, SAR1B, SCFD1, SGMS1, SLC30A5, SLC30A7, SMPD3, SORL1,
SORT1, ST3GAL1, ST3GAL2, ST3GAL3, ST3GAL4, ST6GAL1, ST6GAL2, STX16, TMEM115, TMEM59, TMEM87B, UXS1, YIPF6

GO term: Golgi stack
The set of thin, flattened membrane-bounded compartments, called cisternae, that form the central portion of the Golgi complex. The stack usually comprises cis, medial, and trans cisternae; the cis- and trans-Golgi networks are not considered part of the stack.
Identifier: GO:0005795
Synonyms: Golgi cisternae
Parent terms: is a Golgi apparatus subcompartment
Child terms with annotated genes: Golgi cisterna (65)
